GO0004402 histone acetyltransferase activity
Homo sapiens, miEAA, miRWalk GO mature

microRNAs (91):
- hsa-let-7a-5p
- hsa-let-7b-5p
- hsa-let-7c-5p
- hsa-let-7d-5p
- hsa-let-7e-5p
- hsa-miR-1-3p
- hsa-miR-100-5p
- hsa-miR-103a-3p
- hsa-miR-106b-5p
- hsa-miR-122-5p
- hsa-miR-1229-3p
- hsa-miR-1236-3p
- hsa-miR-124-3p
- hsa-miR-1245a
- hsa-miR-125b-5p
- hsa-miR-128-3p
- hsa-miR-1301-3p
- hsa-miR-130b-3p
- hsa-miR-130b-5p
- hsa-miR-137-3p
- hsa-miR-140-5p
- hsa-miR-141-3p
- hsa-miR-142-3p
- hsa-miR-146a-5p
- hsa-miR-149-5p
- hsa-miR-150-5p
- hsa-miR-155-5p
- hsa-miR-15b-5p
- hsa-miR-16-5p
- hsa-miR-17-3p
- hsa-miR-17-5p
- hsa-miR-181a-5p
- hsa-miR-181b-5p
- hsa-miR-181d-5p
- hsa-miR-182-5p
- hsa-miR-183-5p
- hsa-miR-186-5p
- hsa-miR-18a-3p
- hsa-miR-18a-5p
- hsa-miR-192-5p
- hsa-miR-193b-3p
- hsa-miR-194-5p
- hsa-miR-197-3p
- hsa-miR-19a-3p
- hsa-miR-19b-3p
- hsa-miR-200b-3p
- hsa-miR-200c-3p
- hsa-miR-20a-5p
- hsa-miR-21-5p
- hsa-miR-215-5p
- hsa-miR-23b-3p
- hsa-miR-24-3p
- hsa-miR-25-3p
- hsa-miR-26a-5p
- hsa-miR-26b-5p
- hsa-miR-27b-3p
- hsa-miR-296-3p
- hsa-miR-29b-3p
- hsa-miR-30a-3p
- hsa-miR-30a-5p
- hsa-miR-30c-5p
- hsa-miR-32-5p
- hsa-miR-320a-3p
- hsa-miR-324-3p
- hsa-miR-331-3p
- hsa-miR-335-5p
- hsa-miR-33a-5p
- hsa-miR-340-5p
- hsa-miR-342-5p
- hsa-miR-373-3p
- hsa-miR-374a-5p
- hsa-miR-375-3p
- hsa-miR-378a-5p
- hsa-miR-425-5p
- hsa-miR-429
- hsa-miR-484
- hsa-miR-491-5p
- hsa-miR-590-3p
- hsa-miR-615-3p
- hsa-miR-7-5p
- hsa-miR-744-5p
- hsa-miR-766-3p
- hsa-miR-769-5p
- hsa-miR-877-3p
- hsa-miR-9-5p
- hsa-miR-92a-3p
- hsa-miR-92b-3p
- hsa-miR-93-5p
- hsa-miR-935
- hsa-miR-98-5p
- hsa-miR-99b-5p
